# ZNF174 (zinc finger protein 174)

Organism: Homo sapiens
Source: ChEA3, GTEx co-expression library
Content: the 300 genes whose expression follows the factor's most closely across GTEx samples

Co-expressed genes (300):
ZC3H10, MTFMT, KBTBD4, THOC5, VIPAS39, LYSMD1, ZNF747, THAP11, ZNF71, UBOX5, ZNF319, TTI2, ZNF407, TIRAP, GYG1, DPF2, ZMAT5, ALKBH1, ZNF865, TMLHE, ZNF438, TTF1, CDK5RAP2, VPS72, LENG1,
CDPF1, NAA60, NRDE2, MAF1, THAP3, WDCP, DNTTIP1, ZSWIM1, CEP63, ERCC6L2-AS1, SCNM1, GIN1, NKAP, KAT5, TYW2, FBXO38, FAM89B, THAP1, TMEM186, ZNF79, C7orf25, GPATCH3, ZBTB45, METTL25, C6orf47,
TOB1-AS1, ST3GAL2, CRNKL1, PPP1R3D, MEMO1, NME6, PIGBOS1, SUPT4H1, BRF2, LSM10, ZNF143, ZNF784, PIP4P2, ANAPC15, BOLA1, RAMAC, PRR34, RTF2, ZSWIM3, FADD, MOB2, TBCC, NRF1, SLC7A6OS, NIBAN1,
USP10, RNF25, TSPAN2, POLR2C, INTS12, NUBP1, MYO6, CDC26, KIAA2013, SVIL, NAIF1, ZBTB3, VPS33A, B9D2, LIN37, TWF2, ZNF526, GPANK1, SGF29, SNRNP35, PPP2R3C, TAF12, GPKOW, HEXIM2, TTC9C,
TIMM29, ZNF564, SVBP, ALKBH4, PTCD1, C11orf68, SDHAF2, PCIF1, SAP30L, THAP8, BECN1, ZSCAN16, MRPL10, CBLL1, ZNF230, SNX15, SNAPIN, KBTBD7, UBL7, SRRD, CCDC127, ZSCAN21, ALOX12-AS1, ZNF341, NR1H2,
PANK4, SWSAP1, TADA2B, TFEB, HTRA2, FAM185A, DDX59, MIF4GD, CDC123, NSUN5, PRCC, ASB16-AS1, TIMM17B, MBD5, METTL22, INKA2, EIF4E3, CENPBD1P, ISY1, PARG, BCDIN3D, ASB7, TLR9, PIK3CD-AS1, RPAP3,
TAF6, ZNF362, MAP3K20, JPH2, MSRB1, MED11, COQ7, ZNF398, SPEG, PDCL3, C1orf50, TBC1D1, ZNF48, RNF216-IT1, C18orf21, STX8, RAP1A, ZNF576, USP39, MUL1, CCDC174, VMA12, AP5B1, TMEM60, TNPO3,
RRP8, RAF1, ABTB1, DCP1B, FRG1, ZNF354A, TMEM187, FOXJ2, MED18, TIGD7, MED27, FRAT1, ZNF350, SNAP29, ZNF777, ZNF236-DT, SLC35E2A, MAZ, ZNF425, PSMC1, BORCS6, CC2D2B, DEDD, YES1, ZNF490,
MMADHC, ZNF592, CDC5L, PEAK3, SHLD1, SPATA1, POPDC1, EHBP1L1, HIF1AN, ZKSCAN5, ZNF691, IRF2BP1, NFYC, PRKAG1, TOR1AIP1, MAP3K3, KIAA1614-AS1, INTS15, SH3BP5L, TBC1D25, RNF34, INPP5A, HDAC4, NMNAT1, CYREN,
ZNF668, EXTL3, NCF4-AS1, DYNC1LI1, MBNL1-AS1, CHCHD4, ZNF879, UPF2, RAB5B, RANGRF, NEXN, RASSF3, PPP1R12B, TECPR2, TCEANC, ZNF408, ANKRD27, ENTPD1-AS1, QTGAL, RPRD2, HAPSTR1, MTNAP1, PDK3, SLC22A4, NLRC4,
WWC1, DYSF, TOX4, ZC3HC1, C14orf93, KCNH7, ZNF142, XRCC1, CHMP6, FUT7, PABIR1, CYB5R4, ZNF222, BUD13, MDP1, ACTR1A, UBE2D1, ZNF619, NLRP12, SAP30, STAT5B, ZNF155, LYRM1, RAB1B, ZSCAN32,
UFD1, CCDC32, ZSWIM8-AS1, CAPZB, TREML2, NKIRAS2, ASH2L, CNIH4, PRUNE1, CEACAM4, AOAH-IT1, POLR3GL, LSM1, PSMD4, ZNF557, TZMP1, MED6, PARS2, HIKESHI, TIMM22, SLX9, LINC00910, S1PR4, EXO5, NQO2
